Organism: Homo sapiens
Source: Human Phenotype Ontology gene annotations

Genes with this phenotype in their diseases (14):
- ACTA1 (actin alpha 1, skeletal muscle): Zebra body myopathy (ORPHA:97240, frequent)
- COL6A1 (collagen type VI alpha 1 chain): Ullrich congenital muscular dystrophy 1A (OMIM:254090); Bethlem myopathy 1A (OMIM:158810, 1/1)
- COL6A2 (collagen type VI alpha 2 chain): Ullrich congenital muscular dystrophy 1B (OMIM:620727, 1/1); Bethlem myopathy 1B (OMIM:620725, 2/2)
- DHX16 (DEAH-box helicase 16): neuromuscular disease and ocular or auditory anomalies with or without seizures (OMIM:618733, 1/4)
- MEGF10 (multiple EGF like domains 10): MEGF10-related myopathy (OMIM:614399, 1/7)
- MLIP (muscular LMNA interacting protein): myopathy with myalgia, increased serum creatine kinase, and with or without episodic rhabdomyolysis 1 (OMIM:620138, 2/2)
- PHKA1 (phosphorylase kinase regulatory subunit alpha 1): glycogen storage disease IXd (OMIM:300559, 1/1)
- POLG (DNA polymerase gamma, catalytic subunit): progressive external ophthalmoplegia with mitochondrial DNA deletions, autosomal dominant 1 (OMIM:157640); sensory ataxic neuropathy, dysarthria, and ophthalmoparesis (OMIM:607459); progressive external ophthalmoplegia with mitochondrial DNA deletions, autosomal recessive 1 (OMIM:258450)
- POPDC1 (popeye domain cAMP effector 1): autosomal recessive limb-girdle muscular dystrophy type 2X (OMIM:616812, 1/3)
- POPDC3 (popeye domain cAMP effector 3): muscular dystrophy, limb-girdle, autosomal recessive 26 (OMIM:618848)
- SGCA (sarcoglycan alpha): autosomal recessive limb-girdle muscular dystrophy type 2D (OMIM:608099, 4/4)
- SGCG (sarcoglycan gamma): autosomal recessive limb-girdle muscular dystrophy type 2C (OMIM:253700)
- SMN1 (survival of motor neuron 1, telomeric): spinal muscular atrophy, type IV (OMIM:271150, 1/1)
- TWNK (twinkle mtDNA helicase): sensory ataxic neuropathy, dysarthria, and ophthalmoparesis (OMIM:607459)

Genes in whose patients this phenotype was looked for and not seen (1):
- VMA21 (vacuolar ATPase assembly factor VMA21): X-linked myopathy with excessive autophagy (OMIM:310440, 0/14)

Phenotype: Muscle fiber necrosis
Abnormal cell death involving muscle fibers usually associated with break in, or absence of, muscle surface fiber membrane and resulting in irreversible damage to muscle fibers.
Identifier: HP:0003713
Synonyms: Muscle fibre necrosis
Parent terms: is a Abnormal muscle fiber morphology
